Lhx6 (LIM homeobox protein 6)
Mus musculus, DoRothEA, low-confidence levels D and E

Confidence scale: A (highest, curated) to E (lowest, predicted from motifs or co-expression)

Confidence E, positive mode of regulation (551):
1110032F04Rik, 9130008F23Rik, A2m, Abcg3, Ablim3, Abra, Acad8, Ackr1, Acvrl1, Adam15, Adcy3, Adcy4, Add2, Adgrf5, Adgrl4, Adh1, Adra1d, Adra2b, Adra2c, Afap1l1, Ahcyl2, Aif1l, Aimp1, Ak6, Aldh1a2,
Alx3, Angptl2, Anks4b, Ano2, Anp32e, Apol10a, Apol10b, Apol11a, Apol11b, Apol9a, Apol9b, Aqp1, Aqp7, Arap3, Arhgap27, Arhgap31, Arhgef15, Arl4a, Arrb1, Art4, Asap1, Atoh8, Atp6v0d1, Avpr2, B3galnt1,
Baalc, Bace2, BC035947, Bcl6b, Brcc3, Brd3, Btnl9, C130074G19Rik, C1qtnf1, C2cd4c, Calhm2, Calhm5, Capn11, Capn6, Card10, Card6, Cavin2, Cbfa2t3, Cbx2, Ccdc180, Ccdc188, Ccdc69, Ccm2l, Ccpg1, Cd34,
Cd36, Cd79b, Cd93, Cda, Cdc7, Cdh24, Cdh5, Cep170, Cfap91, Cfi, Chd2, Chn1, Chsy1, Clcn5, Cldn5, Clec14a, Clec3b, Clstn2, Clstn3, Cnr1, Cnrip1, Cox4i2, Cpne4, Cracdl, Crisp2,
Crls1, Csrp3, Cybc1, Cyfip2, Cygb, Cyyr1, Daam2, Dapk1, Ddi2, Ddx11, Ddx42, Dhh, Dipk2b, Dmrt3, Dnah3, Doc2b, Dock1, Dock11, Dock2, Dok1, Dpy19l1, Dpysl2, Ebf1, Ebf3, Ecscr,
Efcc1, Efemp1, Efhd1, Egfl7, Ehd2, Ehd4, Eif3h, Elfn1, Elmo1, Elp1, Emcn, Emx2, Eng, Epas1, Ephb4, Eps8, Erc2, Erg, Erich3, Esam, Ets1, Exoc3l2, Fabp4, Fam110d, Fam124b,
Fam162b, Fam167b, Fgd5, Fgr, Fhl5, Fli1, Flt1, Flt4, Fmo2, Frg2f1, Frmd7, Fut1, Fyn, Fzd4, Galnt16, Garin1b, Gas1, Gask1a, Gata2, Gcnt2, Gfod1, Ggt5, Gimap1, Gimap4, Gimap6,
Gimap8, Gipc3, Git1, Gja4, Gja5, Gjc1, Golga4, Golm1, Gpihbp1, Gpm6b, Gpr137, Gpr146, Gpr161, Gpr4, Gpr52, Gprc5c, Greb1, Gria1, Gria2, Grk5, Grpel2, Gtf2b, Gtf2e2, Gucy1a2, Hcrt,
Heg1, Higd1b, Higd2a, Hip1, Hipk1, Hnrnpr, Hspa12b, Hspb2, Hspg2, Hyal1, Hyal2, Icam2, Id3, Ifnar1, Igfbp4, Il19, Il27ra, Impg2, Inhbb, Iqsec1, Itga6, Jag2, Jcad, Kank1, Kank3,
Kcna3, Kcnh4, Kcnk3, Kcns2, Kcnt2, Kctd12, Kif19a, Kif20b, Kif26a, Kl, Klhl14, Klhl20, Klhl29, Klrb1, Klrb1a, Klrb1b, Klrb1c, Klrb1f, Krt32, Lair1, Lbx1, Lcn6, Ldb2, Lfng, Lgi4,
Lims2, Lix1, Lox, Lrrc32, Lyl1, Mab21l1, Macrod2, Mak, Mall, Map1b, Map7d3, Mapk10, Mapk11, Mapk12, Mcf2, Mcf2l, Mecom, Med19, Meis3, Memo1, Meox1, Meox2, Mepe, Mfng, Mgam,
Mgat5b, Mgst1, Mier2, Mitf, Mllt10, Mlxip, Mmrn1, Mmrn2, Mms19, Mon2, Mrtfb, Ms4a14, Mthfd2l, Myct1, Myo5c, Myocd, Myom3, Nbea, Nccrp1, Ndnf, Neurl1b, Nherf2, Nhsl3, Nlgn2, Nos3,
Nostrin, Notch1, Notch3, Nova2, Npas4, Npdc1, Npr1, Nr2f2, Nrbp1, Nrn1, Nrp1, Nrros, Ntm, Ntrk2, Nuak1, Nxph1, Oaz3, Oc90, Ogdh, Olfm1, Opa3, Oprm1, Or10x1, Or10x4, Or2w1,
Or2w1b, Or5m9, Or5m9b, Or8s16, Osbpl5, Otx2, Palm, Palmd, Pam, Pcbp3, Pcdh11x, Pcdh17, Pcdh18, Pcdh19, Pde2a, Pdgfb, Pdgfrb, Pear1, Pecam1, Pheta2, Phip, Picalm, Pik3r3, Pin4, Pir,
Pitx1, Pkn3, Pla2g2e, Plagl1, Plcg2, Pld1, Plvap, Plxnd1, Podxl, Postn, Pou2f1, Pparg, Ppef1, Ppm1f, Ppp1r16b, Prcd, Prkar1a, Prkch, Prmt6, Procr, Prss56, Ptafr, Ptdss1, Ptpn12, Ptprb,
Ptprm, Pxdn, Qtrt2, Rab27a, Rab3c, Rabgap1l, Raet1d, Raet1e, Ramp2, Ramp3, Rasa4, Rasip1, Rasl11a, Rbp7, Rcan1, Rdh13, Reck, Renbp, Rgma, Rgs22, Rhoj, Rims2, Rin2, Ripk3, Ripor1,
Ripor3, Rln1, Rnf111, Rnf13, Rnf149, Rnf17, Robo2, Robo4, Rs1, Rxylt1, S1pr1, Sall4, Sash1, Satb2, Scaf4, Scap, Scarf1, Scn1a, Scn3b, Scnn1b, Sco1, Sec23b, Selenon, Selp, Sema3f,
Sema3g, Sema6b, Serpini2, Sgk2, Sgsh, Sh2d3c, Shank3, She, Shroom4, Siah3, Sis, Slc22a1, Slc26a3, Slc35a1, Slc35g2, Slc46a3, Slc52a3, Slc7a13, Slc9b2, Slco2a1, Slco2b1, Slitrk5, Slu7, Smagp, Smarca4,
Sncg, Sntg2, Sox18, Sox6, Spag6l, Sparcl1, Spns2, Srl, Srpx, Srsf5, Ssr1, Sstr2, St6galnac1, St6galnac3, Stard13, Stard8, Steap4, Stk10, Swap70, Synpo, Syt15, Taf9, Tal1, Tas2r103, Tas2r109,
Tas2r110, Tas2r113, Tas2r115, Tas2r116, Tas2r117, Tas2r123, Tas2r125, Tas2r129, Tas2r130, Tas2r140, Tek, Tgfbr2, Tgm2, Thsd1, Thsd7a, Thtpa, Thyn1, Tie1, Tinagl1, Tiprl, Tjp2, Tle4, Tll1, Tm6sf1, Tmem126a,
Tmem255b, Tmem263, Tmem273, Tmem88, Tmtc1, Tnfrsf1b, Tnfrsf8, Tns2, Tpo, Tram2, Trappc13, Trappc6b, Triqk, Trpv2, Tspan14, Tspan7, Tut7, Txk, Ube2d3, Ubr4, Ugp2, Ushbp1, Usp11, Usp40, Usp47,
Vamp5, Vegfc, Vezt, Vsig1, Vsig8, Vtcn1, Vwf, Wdr27, Wipf2, Wscd1, Yme1l1, Zbtb46, Zfhx3, Zfp1, Zfp366, Zfp423, Zfp521, Zfp64, Zfp652, Zfp672, Zfp853, Zfy1, Zfy2, Zmpste24, Zpld1,
Zranb1
